P00038 JAK STAT signaling pathway
Homo sapiens, miEAA, miRWalk Pathways mature

microRNAs (40):
hsa-miR-20b-5p, hsa-miR-122-5p, hsa-miR-124-3p, hsa-miR-92a-3p, hsa-let-7e-5p, hsa-miR-24-3p, hsa-miR-21-5p, hsa-miR-30b-5p, hsa-miR-10a-5p, hsa-let-7i-5p, hsa-miR-106b-5p, hsa-miR-34a-5p, hsa-miR-195-5p, hsa-miR-16-5p, hsa-miR-135a-5p, hsa-miR-1229-3p, hsa-miR-324-3p, hsa-miR-93-3p, hsa-miR-141-3p, hsa-miR-20a-5p, hsa-miR-155-5p, hsa-miR-15b-5p, hsa-miR-375-3p, hsa-miR-128-3p, hsa-miR-19a-3p,
hsa-miR-424-5p, hsa-miR-125b-5p, hsa-miR-200a-3p, hsa-miR-19b-3p, hsa-miR-23b-3p, hsa-miR-335-5p, hsa-miR-30c-5p, hsa-miR-337-3p, hsa-miR-222-3p, hsa-miR-26b-5p, hsa-miR-17-5p, hsa-miR-93-5p, hsa-miR-615-3p, hsa-miR-146a-5p, hsa-miR-145-5p
